Organism: Danio rerio
Source: Gene Ontology annotations
Aspect: biological process
Evidence codes: IBA biological aspect of ancestor; IGI genetic interaction; IMP mutant phenotype

Genes annotated directly (4):
- chodl (chondrolectin): involved in, IMP PMID:31665626
- ctbp2a (C-terminal binding protein 2a): acts upstream of or within, IGI with ZFIN:ZDB-MRPHLNO-050902-4, ZFIN:ZDB-MRPHLNO-110325-2 PMID:21350006
- ctbp2l (C-terminal binding protein 2, like): acts upstream of or within, IGI with ZFIN:ZDB-MRPHLNO-050902-4, ZFIN:ZDB-MRPHLNO-110325-2 PMID:21350006; IMP PMID:21350006
- fbxo45 (F-box protein 45): involved in, IBA

GO term: synapse assembly involved in innervation
The assembly of a synapse within a target tissue in which a nerve is invading.
Identifier: GO:0060386
Synonyms: synapse biogenesis involved in innervation; synaptogenesis involved in innervation
Parent terms: is a synapse assembly; part of innervation
